Gene set: Decreased Triglyceride Level MP:0005318
Species: Mus musculus
Database: Enrichr library MGI Mammalian Phenotype Level 4 2024
Set type: genes associated with a phenotype
Resource: http://www.informatics.jax.org/

Genes (30):
Amacr, Angptl3, Angptl4, Cebpb, Crebbp, Dgat2, Entpd5, Fabp3, Fmo5, Gcgr, Gpr82, Jak1, Lpin1, Lpin3, Mfsd2a, Mtfmt, Pik3r1, Plin5, Pmch, Ppargc1a, Ppargc1b, Prkar2b, Prkg1, Ptpn1, Snrk,
Sorbs1, Thrsp, THUMPD3-AS1, Tmem68, Zfp750
